# smt3 (Small ubiquitin like modifier)

Organism: Drosophila melanogaster
Source: TFLink, small- and large-scale evidence

Targets (54):
CG30099, CG32196, CG31886, ABCD, Rh5, Rad23, CG11883, toc, sxc, Vsx1, loco, Atpalpha, CG14464, Actbeta, Kif3C, CG34345, zfh2, hth, MFS17, RpL5, CG34211, Alg-2, ftz-f1, CG46309, NK7.1,
Clamp, TepIV-RA, Tlk, RapGAP1, CG9171, CaMKI, Sox102F, aSMase, lama, ey, ND-AGGG, tlk-RC, Asator, PRL-1, CG30324, JhI-26, Tep4, CG32017, wake, CG17490, CG31810, toc-RF, ci, CG9837, htk,
CG32782-RC, CG3376, Crk, Pomp
